# CTNNBIP1

Organism: Homo sapiens
Source: miEAA, NPInter mature

microRNAs (4):
- hsa-miR-214-5p
- hsa-miR-4283
- hsa-miR-4293
- hsa-miR-744-3p
